# kringle domain binding

Organism: Homo sapiens
Source: Gene Ontology annotations
Aspect: molecular function
Evidence codes: IPI physical interaction

Binding to a kringle domain. Kringle domains are protein domains that fold into large loops stabilized by 3 disulfide linkages, and are important in protein-protein interactions with blood coagulation factors.

Genes annotated directly (1):
- CLEC3B (C-type lectin domain family 3 member B): enables, IPI with PLG PMID:9786936

Identifier: GO:0036143
Parent terms: is a protein domain specific binding
